# holoprosencephaly 2

Organism: Drosophila melanogaster
Source: Alliance of Genome Resources disease annotations
Evidence codes: IEA electronic annotation

A holoprosencephaly that has material basis in mutation in the homeobox-containing SIX3 gene on chromosome 2p21.

Associated genes (1):
- Optix (optix): implicated via orthology, IEA based on SIX3 (Hsa), Six3 (Mmu)

Identifier: DOID:0110872
Synonyms: HPE2
Parent terms: is a autosomal dominant disease; is a holoprosencephaly
